Organism: Bos taurus
Source: Gene Ontology annotations
Aspect: biological process
Evidence codes: IEA electronic annotation

Genes annotated directly (1):
- PLK1 (polo like kinase 1): involved in, IEA

Further genes annotated to more specific terms (4):
EPB41, EPB41L2, GNAI1, SAPCD2

GO term: regulation of protein localization to cell cortex
Any process that modulates the frequency, rate or extent of protein localization to cell cortex.
Identifier: GO:1904776
Synonyms: regulation of protein localisation to cell cortex
Parent terms: is a regulation of protein localization to cell periphery
Regulates: regulates protein localization to cell cortex
Child terms with annotated genes: negative regulation of protein localization to cell cortex (1); positive regulation of protein localization to cell cortex (3)
